ROCK2 (Rho associated coiled-coil containing protein kinase 2)
Homo sapiens, KEA3, HIPPIE library

Content: binding partners from HIPPIE

Interacting proteins (48):
MYL2, NFKBIA, LAMP1, LZTFL1, ROCK1, EFTUD2, H2BC21, LMNA, PARD6A, PPP1R12B, PPP1CC, NOS3, MTA2, PPP1R12A, PIP4K2C, TRIP4, RACGAP1, FLOT2, KSR2, SNW1, RHOA, ADD2, POLR1C, DNAJB11, STK16,
PPP1CA, IKBKE, RABGEF1, ELAVL1, CDC5L, MAGEC1, ZW10, MAP2K4, FBXO42, ATP1A3, PPP1CB, CDKN3, PRKCZ, SNU13, NUCLEOLIN, NTRK1, SPHK1, GPHN, STAU1, PPP1R14B, SRF, LRPAP1, CYLD
